# Norlaudanosolin

Organism: Homo sapiens
Source: Probes & Drugs

Targets (16):
- ADRA2B (adrenoceptor alpha 2B): biochemical pActivity 4.4
- ADRA2A (adrenoceptor alpha 2A): biochemical pActivity 4.4
- ADRB2 (adrenoceptor beta 2): biochemical pActivity 6.52
- ADRA2C (adrenoceptor alpha 2C): biochemical pActivity 4.4
- ADRB1 (adrenoceptor beta 1): biochemical pActivity 6.52
- ADRA1D (adrenoceptor alpha 1D): biochemical pActivity 4.4
- REP: biochemical pActivity 5.0
- ADRA1B (adrenoceptor alpha 1B): biochemical pActivity 4.4
- ADRA1A (adrenoceptor alpha 1A): biochemical pActivity 4.4
- DRD5 (dopamine receptor D5): biochemical pActivity 5.0
- GDI1 (GDP dissociation inhibitor 1): biochemical pActivity 4.99
- DRD3 (dopamine receptor D3): biochemical pActivity 5.0
- DRD1 (dopamine receptor D1): biochemical pActivity 5.0
- DRD4 (dopamine receptor D4): biochemical pActivity 5.0
- ADRB3 (adrenoceptor beta 3): biochemical pActivity 6.52
- DRD2 (dopamine receptor D2): biochemical pActivity 5.0
